Organism: Homo sapiens
Source: Harmonizome dataset Pathway Commons Protein-Protein Interactions
Set type: interacting protein
Association: protein-protein associations from low-throughput or high-throughput protein-protein interaction data
Measurement: association by data aggregation

Genes (1):
RLBP1

Gene set: HSD17B6
hydroxysteroid (17-beta) dehydrogenase 6. The protein encoded by this gene has both oxidoreductase and epimerase activities and is involved in androgen catabolism. The oxidoreductase activity can convert 3 alpha-adiol to dihydrotestosterone, while the epimerase activity can convert androsterone to epi-androsterone. Both reactions use NAD+ as the preferred cofactor. This gene is a member of the retinol dehydrogenase family. [provided by RefSeq, Aug 2013] (NCBI Entrez Gene Database, 8630)
Link: http://www.ncbi.nlm.nih.gov/gene/8630
